Organism: Mus musculus
Source: Alliance of Genome Resources curated wild-type expression
Aspect: anatomical structure

Genes expressed here (61):
- Atoh1 (atonal bHLH transcription factor 1): (TS17, RNA in situ) PMID:16651541
- Ccnd2 (cyclin D2): (TS17, RNA in situ) PMID:16651541
- Cdh4 (cadherin 4): (TS13, RNA in situ) PMID:10477297
- Cdkn1a (cyclin dependent kinase inhibitor 1A): (TS17, immunohistochemistry) PMID:18196597
- Celsr1 (cadherin, EGF LAG seven-pass G-type receptor 1): (TS13, RNA in situ) PMID:9858697; (TS15, RNA in situ) PMID:11677057
- Celsr2 (cadherin, EGF LAG seven-pass G-type receptor 2): (TS15, RNA in situ) PMID:11677057
- Crabp1 (cellular retinoic acid binding protein I): (TS13, RNA in situ) PMID:1333403; (TS15, RNA in situ) PMID:8075432; 2 more
- Crabp2 (cellular retinoic acid binding protein II): (TS13, RNA in situ) PMID:1333403; (TS13, RNA in situ) PMID:8075432; 1 more
- Cyp1b1 (cytochrome P450, family 1, subfamily b, polypeptide 1): (TS15, RNA in situ) PMID:19208226
- Dbh (dopamine beta hydroxylase): (TS17, RNA in situ) PMID:16628617; (TS17, RNA in situ) PMID:32094113; 1 more
- Dbx1 (developing brain homeobox 1): (TS17, RNA in situ) PMID:9169845
- Efnb1 (ephrin B1): (TS14, RNA in situ) PMID:8903354
- Efnb2 (ephrin B2): (TS15, RNA in situ) PMID:10395784
- Efnb3 (ephrin B3): (TS13, RNA in situ) PMID:8808709
- En1 (engrailed 1): (TS14, knock-in reporter) PMID:17150206; (TS16, immunohistochemistry) PMID:1680044; 1 more
- En2 (engrailed 2): (TS15, RNA in situ) PMID:11493561; (TS15, RNA in situ) PMID:9486536; 4 more
- Erbb4 (erb-b2 receptor tyrosine kinase 4): (TS16, RNA in situ) PMID:10588865; (TS14, RNA in situ) PMID:10588865
- Eya3 (EYA transcriptional coactivator and phosphatase 3): (TS17, RNA in situ) PMID:9006082
- Fgf15 (fibroblast growth factor 15): (TS15, RNA in situ) PMID:12915315; (TS16, RNA in situ) PMID:9310317; 4 more
- Fgf17 (fibroblast growth factor 17): (TS15, RNA in situ) PMID:14602678
- Fgf18 (fibroblast growth factor 18): (TS15, RNA in situ) PMID:14602678
- Fgf8 (fibroblast growth factor 8): (TS15, RNA in situ) PMID:14602678; (TS17, RNA in situ) PMID:16651541; 1 more
- Fhod3 (formin homology 2 domain containing 3): (TS15, knock-in reporter) PMID:30573686
- Fst (follistatin): (TS15, RNA in situ) PMID:7600958; (TS13, RNA in situ) PMID:7600958
- Gata2 (GATA binding protein 2): (TS18, RNA in situ) PMID:10357893
- Gata3 (GATA binding protein 3): (TS18, RNA in situ) PMID:10357893
- Gbx2 (gastrulation brain homeobox 2): (TS15, RNA in situ) PMID:14745958; (TS13, RNA in situ) PMID:16530751
- Gli1 (GLI-Kruppel family member GLI1): (TS15, RNA in situ) PMID:16571630
- Gsx1 (GS homeobox 1): (TS17, RNA in situ) PMID:9169845
- Hes3 (hes family bHLH transcription factor 3): (TS14, RNA in situ) PMID:9152013
- Irx2 (Iroquois homeobox 2): (TS15, RNA in situ) PMID:9486539
- Irx3 (Iroquois related homeobox 3): (TS13, RNA in situ) PMID:9486539
- Isl1 (ISL1 transcription factor, LIM/homeodomain): (TS17, RNA in situ) PMID:16571630
- Jag1 (jagged 1): (TS13, RNA in situ) PMID:9108364
- Kctd11 (potassium channel tetramerisation domain containing 11): (TS13, RNA in situ) PMID:12186855
- Lhx1 (LIM homeobox protein 1): (TS17, RNA in situ) PMID:9169845
- Msx3 (msh homeobox 3): (TS13, RNA in situ) PMID:8861099
- Nkx1-2 (NK1 homeobox 2): (TS17, RNA in situ) PMID:9367425
- Nkx2-2 (NK2 homeobox 2): (TS17, RNA in situ) PMID:16571630
- Nrg1 (neuregulin 1): (TS15, RNA in situ) PMID:11880356
- Otx2 (orthodenticle homeobox 2): (TS14, RNA in situ) PMID:8555108
- Panx1 (pannexin 1): (TS17, RNA in situ) PMID:26453396
- Pax5 (paired box 5): (TS15, RNA in situ) PMID:11493561
- Pax6 (paired box 6): (TS17, RNA in situ) PMID:7669696; (TS17, RNA in situ) PMID:9169845; 1 more
- Phox2a (paired-like homeobox 2a): (TS15, RNA in situ) PMID:8922421; (TS15, immunohistochemistry) PMID:9374403; 5 more
- Phox2b (paired-like homeobox 2b): (TS17, RNA in situ) PMID:9374403; (TS17, RNA in situ) PMID:32094113; 3 more
- Pou3f1 (POU domain, class 3, transcription factor 1): (TS14, immunohistochemistry) PMID:8652411
- Ppp1cb (protein phosphatase 1 catalytic subunit beta): (TS17, RNA in situ) PMID:31323436
- Rbp1 (retinol binding protein 1, cellular): (TS14, RNA in situ) PMID:1849812
- Rgs4 (regulator of G-protein signaling 4): (TS17, RNA in situ) PMID:14627646; (TS18, RNA in situ) PMID:14627646
- Ring1 (ring finger protein 1): (TS15, RNA in situ) PMID:9312051
- Rnf220 (ring finger protein 220): (TS17, RNA in situ) PMID:32094113
- Sfrp2 (secreted frizzled-related protein 2): (TS13, RNA in situ) PMID:9739103
- Shh (sonic hedgehog signaling molecule): (TS15, RNA in situ) PMID:16571630
- Spry1 (sprouty RTK signaling antagonist 1): (TS17, RNA in situ) PMID:16571630
- Tcf7l2 (transcription factor 7 like 2, T cell specific, HMG box): (TS13, RNA in situ) PMID:9784592
- Tfap2a (transcription factor AP-2, alpha): (TS17, immunohistochemistry) PMID:28912684; (TS14, RNA in situ) PMID:10625532; 1 more
- Tfap2b (transcription factor AP-2 beta): (TS17, immunohistochemistry) PMID:28912684
- Tubb3 (tubulin, beta 3 class III): (TS15, immunohistochemistry) PMID:8906497
- Zfp503 (zinc finger protein 503): (TS15, RNA in situ) PMID:18351672
- Zic3 (zinc finger protein of the cerebellum 3): (TS14, RNA in situ) PMID:17490632; (TS13, RNA in situ) PMID:17490632

Further genes annotated to more specific terms (4):
- Dscam (DS cell adhesion molecule)
- Sp5 (trans-acting transcription factor 5)
- Pcp4l1 (Purkinje cell protein 4-like 1)
- Pax2 (paired box 2)

Structure: rhombomere 1
Identifier: EMAPA:16290
Parent terms: is a rhombomere; part of metencephalon
Child terms with annotated genes: rhombomere 1 floor plate (1); rhombomere 1 neural fold (1); rhombomere 1 lateral wall (4); rhombomere 1 roof plate (8)
